Organism: Mus musculus
Source: miEAA, miRTarBase mature

microRNAs (5):
mmu-miR-181a-5p, mmu-miR-5135, mmu-miR-139-5p, mmu-miR-1934-5p, mmu-miR-1912-3p

microRNA set: Sirpa
